Organism: Homo sapiens
Source: ChEA3 tissue library, circulatory
Content: genes co-expressed with the factor in samples of this tissue

Co-expressed genes (300):
NPAT, DCP2, LCORL, CTDSPL2, NAA16, MATR3, CCP110, CRLF3, CHD1, MOB1A, PHIP, SCLT1, HNRNPH1, PHF20L1, HNRNPU, ITSN2, MGAT4A, TCF4, USP37, MBNL1, RCHY1, PDS5B, MIS18BP1, ZFYVE16, SANBR,
CENPC, DDX3X, ZNF678, OTULIN, CEP135, ZNF100, ATAD2B, MPHOSPH9, CHD7, DDI2, MAPK8, PCM1, ZC3H11A, SUV39H2, FCHO2, KLHL6, CCDC88A, ZMYM2, TMEM170B, BAZ2B, TRIM33, PHF14, MRE11, FRYL, PPP6R3,
RIF1, FAM111B, PPP4R3A, RESF1, CFAP54, ARL5A, PPP4R3B, ZNF207, BCLAF1, PTBP3, DENND6A, JMJD1C, CACUL1, PELI1, SRSF10, PLEKHA1, PDS5A, REV1, TMEM170A, ZNRF2, POU2F1, RFX3, PIKFYVE, CNOT6L, FGFR1OP2,
LCOR, FMR1, ATRX, NCBP3, CELF1, THOC1, ODF2L, ICE2, CEP57, RICTOR, FAM111A, NFAT5, N4BP2, RPS6KB1, RNF138, FAM135A, XRN1, GAS2L3, DGKH, CNTLN, BNIP2, TRDMT1, DNAJB14, ARFGEF1, PUS10,
ARL5B, CLMN, NIPBL, VPS13C, ZNF638, PAPOLA, MAP3K1, MBTD1, KTN1, STRBP, BDP1, LPAR6, THUMPD1, KIF2A, SLF2, NEMF, TAF8, CASP8AP2, GPBP1L1, RPS6KA3, KDM7A, SSH2, ARID2, ZNF107, CEP295,
KAT6A, SOS2, ZNF235, BRCA2, CEP97, HAPSTR1, EPB41L4A, NCOR1, SP3, SUZ12, ZNF675, ZNF714, HMBOX1, HECA, CHORDC1, QTRT2, GAPVD1, ZBTB44, SGK3, DDX17, SMCHD1, AC092881.1, SREK1, ZNF292, AFF1,
XRCC2, UBXN7, CREB1, ZNF644, ANKRD26, ROCK1, RSF1, ELMO1, PIGA, ATOSA, NUFIP2, RBM26, RAPGEF6, KCNJ13, ROCK2, KATNBL1, HIPK1, TAF1D, MED28, BPTF, REL, SCAF11, CBR4, NSD3, ZNF75D,
TET2, PANK3, FGD4, ZNF24, PM20D2, ZFP14, CCNC, GCA, TACC1, POC1B, RANBP2, USP15, TMOD3, GPSM2, STAU2, SUGT1, C9orf72, GPRIN3, TAOK1, ELF2, AEBP2, PAPOLG, LRRC37B, RPGR, ERBIN,
ELK4, TIA1, INO80D, PUM2, ZNF708, CEP95, PHF10, ZDHHC21, CRBN, CEP78, WDR89, WDR33, USF3, SLK, ACBD7, RP11-188C12.2, ATF7IP, RC3H2, ATE1, RP11-497H16.7, NPAP1, RP11-646I6.3, RPL23AP23, AC027612.3, ZNF254,
INO80C, ATP8A1, SLC60A2, RP11-157K17.5, ESCO1, RP11-153M7.3, FOXN2, RFC1, ZNF765, CFLAR, SLC25A21, DENND4A, TUT4, PRRC2C, RBM39, CPSF6, PHF6, APPL1, ZC3H14, STRN, QKI, B3GNT5, BRWD1, ZNF791, SMG1,
GPR18, ANKEF1, AAK1, RAB8B, RBM28, KRABD5, ZNF451, RP11-182I10.2, AP000769.1, SKIL, HELZ, DYRK1A, AC010240.2, APOL4, DMTF1, C4orf36, KLRD1, HOOK3, HIBCH, ARHGAP11B, PTPN4, CLLU1, DICER1, CCNT2, WASHC4,
FAM241A, CHML, MORC3, BRWD3, RAD51D, EFCAB13, AFDN, MARCHF1, ZNF347, DLEU1, FUBP1, HAUS6, FAR1, CDC14A, MTND4P23, HELB, SPOPL, DHX36, SYTL4, SERPINA10, AC073333.1, N4BP2L1, CFL1P1, FANCM, ZNF33B

Transcription factor: MTF2 (metal response element binding transcription factor 2)
